interleukin-2 production (GO:0032623)
Mus musculus, miEAA, GO Annotations indirect mature

microRNAs (57):
- mmu-miR-106a-5p
- mmu-miR-106b-5p
- mmu-miR-1187
- mmu-miR-1198-5p
- mmu-miR-135a-2-3p
- mmu-miR-142a-5p
- mmu-miR-149-5p
- mmu-miR-150-5p
- mmu-miR-17-3p
- mmu-miR-17-5p
- mmu-miR-1b-5p
- mmu-miR-20a-5p
- mmu-miR-20b-5p
- mmu-miR-210-3p
- mmu-miR-24-3p
- mmu-miR-26a-5p
- mmu-miR-297a-5p
- mmu-miR-297b-3p
- mmu-miR-297b-5p
- mmu-miR-297c-5p
- mmu-miR-3097-3p
- mmu-miR-324-3p
- mmu-miR-329-3p
- mmu-miR-331-5p
- mmu-miR-362-3p
- mmu-miR-3969
- mmu-miR-466a-3p
- mmu-miR-466a-5p
- mmu-miR-466b-3p
- mmu-miR-466c-3p
- mmu-miR-466d-3p
- mmu-miR-466d-5p
- mmu-miR-466e-3p
- mmu-miR-466e-5p
- mmu-miR-466h-5p
- mmu-miR-466i-5p
- mmu-miR-466j
- mmu-miR-466k
- mmu-miR-466l-5p
- mmu-miR-466m-3p
- mmu-miR-466m-5p
- mmu-miR-466n-3p
- mmu-miR-466n-5p
- mmu-miR-466o-3p
- mmu-miR-466p-3p
- mmu-miR-466p-5p
- mmu-miR-467g
- mmu-miR-5098
- mmu-miR-5101
- mmu-miR-511-3p
- mmu-miR-669m-3p
- mmu-miR-669m-5p
- mmu-miR-717
- mmu-miR-743a-3p
- mmu-miR-743b-3p
- mmu-miR-9-5p
- mmu-miR-93-5p
